Organism: Homo sapiens
Source: DisGeNET, all sources
Class: Sign or Symptom

Score 0.1 to 0.3 (14):
- CHAT (choline O-acetyltransferase)
- COL13A1 (collagen type XIII alpha 1 chain)
- MYO9A (myosin IXA)
- SLC18A3 (solute carrier family 18 member A3)
- SLC25A1 (solute carrier family 25 member 1)
- SNAP25 (synaptosome associated protein 25)
- VAMP1 (vesicle associated membrane protein 1)
- TOP3A (DNA topoisomerase III alpha)
- UBB (ubiquitin B)
- GRHL3 (grainyhead like transcription factor 3)
- SLC5A7 (solute carrier family 5 member 7)
- TUBB6 (tubulin beta 6 class V)
- SYT2 (synaptotagmin 2)
- AGRN (agrin)

Disease: Nasal regurgitation
UMLS: C0232608
